Organism: Homo sapiens
Source: Probes & Drugs

Targets (8):
- CAWG_05553: cellular pActivity 5.13
- KMT2A (lysine methyltransferase 2A): biochemical pActivity 4.9
- L3MBTL1 (L3MBTL histone methyl-lysine binding protein 1): biochemical pActivity 4.85
- MEN1 (menin 1): biochemical pActivity 4.9
- RORC (RAR related orphan receptor C): biochemical pActivity 5.2
- SKA: biochemical pActivity 5.71
- UCHL1 (ubiquitin C-terminal hydrolase L1): biochemical pActivity 5.47
- UCHL3 (ubiquitin C-terminal hydrolase L3): biochemical pActivity 4.14

Compound: WAY-296754
